# centronuclear myopathy X-linked

Organism: Homo sapiens
Source: Rat Genome Database disease ontology annotations
Evidence codes: IAGP association of genotype and phenotype

A centronuclear myopathy that has material basis in X-linked inheritance of mutations in MTM1 on Xq28.

Genes annotated directly (1):
- MTM1 (myotubularin 1): IAGP from ClinVar; IAGP from OMIM; IAGP from ClinVar PMID:10063835; 18 more

Identifier: DOID:0111225
Synonyms: CNMX; MTMX; XLCNM; X-linked myotubular myopathies; X-linked myotubular myopathy; XLMTM
Parent terms: is a centronuclear myopathy; is a congenital structural myopathy
